# Chromosome 2q37 deletion syndrome

Organism: Homo sapiens
Source: Comparative Toxicogenomics Database

Marker or mechanism genes (4):
- HDAC4 (histone deacetylase 4): PMID 20691407
- HDLBP (high density lipoprotein binding protein): PMID 19365831
- PASK (PAS domain containing serine/threonine kinase): PMID 19365831
- FARP2 (FERM, ARH/RhoGEF and pleckstrin domain protein 2): PMID 19365831

Identifier: MESH:C538317
